Organism: Homo sapiens
Source: MSigDB 2026.2.Hs, WikiPathways

Members (27):
- KIRREL1 (kirre like nephrin family adhesion molecule 1)
- PRKAB2 (protein kinase AMP-activated non-catalytic subunit beta 2)
- F11R (F11 receptor)
- GJA8 (gap junction protein alpha 8)
- PRKAG2 (protein kinase AMP-activated non-catalytic subunit gamma 2)
- PYGO1 (pygopus family PHD finger 1)
- BCL9 (BCL9 transcription coactivator)
- AFDN (afadin, adherens junction formation factor)
- TJP3 (tight junction protein 3)
- PRKAB1 (protein kinase AMP-activated non-catalytic subunit beta 1)
- GJA1 (gap junction protein alpha 1)
- PYGO2 (pygopus family PHD finger 2)
- PRKAG3 (protein kinase AMP-activated non-catalytic subunit gamma 3)
- FMO5 (flavin containing dimethylaniline monoxygenase 5)
- TJP2 (tight junction protein 2)
- PRKAG1 (protein kinase AMP-activated non-catalytic subunit gamma 1)
- PRKAA1 (protein kinase AMP-activated catalytic subunit alpha 1)
- NBPF12 (NBPF member 12)
- PRKAA2 (protein kinase AMP-activated catalytic subunit alpha 2)
- TJP1 (tight junction protein 1)
- GJA5 (gap junction protein alpha 5)
- OCLN (occludin)
- CTNNB1 (catenin beta 1)
- GJA3 (gap junction protein alpha 3)
- ACP6 (acid phosphatase 6, lysophosphatidic)
- AMELX (amelogenin X-linked)
- CHD1L (chromodomain helicase DNA binding protein 1 like)

Gene list: WP_1Q21_1_COPY_NUMBER_VARIATION_SYNDROME
1q21 1 copy number variation syndrome
Exact source: WP4905
